Organism: Homo sapiens
Source: Enrichr library BioPlex 2017
Set type: proteins that physically interact with the named protein or belong to its complex
Resource: http://bioplex.hms.harvard.edu/

Genes (26):
- ARSG (arylsulfatase G)
- ASIC1 (acid sensing ion channel subunit 1)
- ASIC4 (acid sensing ion channel subunit family member 4)
- B3GNT1
- CHRNA9 (cholinergic receptor nicotinic alpha 9 subunit)
- CHRND (cholinergic receptor nicotinic delta subunit)
- DLK2 (delta like non-canonical Notch ligand 2)
- GLT8D2 (glycosyltransferase 8 domain containing 2)
- GRIA3 (glutamate ionotropic receptor AMPA type subunit 3)
- HLA-DRA (major histocompatibility complex, class II, DR alpha)
- HLA-DRB1 (major histocompatibility complex, class II, DR beta 1)
- HLA-E (major histocompatibility complex, class I, E)
- NCEH1 (neutral cholesterol ester hydrolase 1)
- OGFOD3 (2-oxoglutarate and iron dependent oxygenase domain containing 3)
- P2RX2 (purinergic receptor P2X 2)
- PCDH20 (protocadherin 20)
- PCDHA12 (protocadherin alpha 12)
- PCDHA4 (protocadherin alpha 4)
- PCDHB11 (protocadherin beta 11)
- PCDHGB4 (protocadherin gamma subfamily B, 4)
- RPN2 (ribophorin II)
- SCN3B (sodium voltage-gated channel beta subunit 3)
- SFTPC (surfactant protein C)
- TGIF2LY (TGFB induced factor homeobox 2 like Y-linked)
- TMPRSS3 (transmembrane serine protease 3)
- VAPA (VAMP associated protein A)

Gene set: EIF2AK3
